Disease: autosomal dominant sideroblastic anemia 4
Species: Rattus norvegicus
Database: Rat Genome Database disease ontology annotations
Description: A sideroblastic anemia characterized by an autosomal dominant inheritance pattern.
Identifier: DOID:0060335
Synonyms: AUTOSOMAL DOMINANT SIDEROBLASTIC ANEMIA; SIDBA4; sideroblastic anemia 4
Parent terms: is a autosomal dominant disease; is a sideroblastic anemia
Evidence codes: ISO sequence orthology

Genes annotated directly (1):
- Hspa9 (heat shock protein family A (Hsp70) member 9): ISO from OMIM; ISO from ClinVar PMID:25741868
